# nuclease activity (GO:0004518)

Organism: Drosophila melanogaster
Source: FlyEnrichr library GO Molecular Function 2018
Set type: genes annotated to a Gene Ontology molecular function

Genes (25):
- Ddx1 (Dead-box-1)
- Tengl1 (Testis EndoG-Like 1)
- CG14120 (uncharacterized protein)
- RNaseX25 (Ribonuclease X25)
- Smg5 (Smg5 nonsense mediated mRNA decay factor)
- CG14062 (uncharacterized protein)
- Dis3 (Dis3)
- CG12917 (uncharacterized protein)
- Drep4 (DNA fragmentation factor-related protein 4)
- PGAP1 (Post-GPI attachment to proteins 1)
- Sid (Stress induced DNase)
- Smg6 (Smg6)
- Tengl3 (Testis EndoG-Like 3)
- CG33346 (uncharacterized protein)
- CG14118 (uncharacterized protein)
- CG6839 (uncharacterized protein)
- Tengl2 (Testis EndoG-Like 2)
- EndoG (Endonuclease G)
- Fen1 (Flap endonuclease 1)
- CG3819 (uncharacterized protein)
- mre11 (meiotic recombination 11)
- CG10214 (uncharacterized protein)
- Tudor-SN (Tudor staphylococcal nuclease)
- Gen (XPG-like endonuclease)
- Tengl4 (Testis EndoG-Like 4)
